Organism: Canis lupus familiaris
Source: Gene Ontology annotations
Aspect: molecular function
Evidence codes: IEA electronic annotation

Genes annotated directly: enables, IEA (4):
- CACNA1D (calcium voltage-gated channel subunit alpha1 D)
- CACNB2 (calcium voltage-gated channel auxiliary subunit beta 2)
- TSPOAP1 (TSPO associated protein 1)
- CACNA1A (calcium voltage-gated channel subunit alpha1 A)

GO term: voltage-gated calcium channel activity involved in regulation of presynaptic cytosolic calcium levels
Regulation of presynaptic cytosolic calcium ion concentrations via the action of voltage-gated calcium ion channels.
Identifier: GO:0099626
Synonyms: voltage-gated calcium channel activity involved in regulation of presynaptic cytosolic calcium levels
Parent terms: is a voltage-gated calcium channel activity involved in regulation of cytosolic calcium levels
